interleukin-1, type II, blocking receptor activity
Macaca mulatta, Gene Ontology annotations

Combining with interleukin-1 to initiate a change in cell activity by inhibiting the activity of type I interleukin receptors.

Identifier: GO:0004910
Synonyms: IL-1 type II, blocking binding; IL-1 type II, blocking receptor; interleukin-1 blocking receptor activity; interleukin-1 type II receptor activity
Parent terms: is a interleukin-1 receptor activity
Aspect: molecular function
Evidence codes: IEA electronic annotation

Genes annotated directly (2):
- IL1RAPL2 (interleukin 1 receptor accessory protein like 2): enables, IEA
- IL1R2 (interleukin 1 receptor type 2): enables, IEA
